presynaptic signal transduction
Rattus norvegicus, Gene Ontology annotations

Signal transduction in which the initial step occurs in a presynapse.

Identifier: GO:0098928
Synonyms: presynaptic signaling pathway
Parent terms: is a signal transduction
Child terms with annotated genes: presynapse to nucleus signaling pathway (1)
Aspect: biological process
Evidence codes: ISO sequence orthology

Genes annotated directly (1):
- Sipa1l2 (signal-induced proliferation-associated 1 like 2): involved in, ISO

Further genes annotated to more specific terms (1):
Ctbp1
